Organism: Homo sapiens
Source: Enrichr library ClinVar 2025
Set type: genes associated with a disease
Resource: https://www.ncbi.nlm.nih.gov/clinvar/

Genes (38):
ACTA2, ARIH1, CCDC22, COL3A1, COL5A1, COL5A2, EFEMP2, FASN, FBN1, FBN2, FLNA, FOXE3, GATA5, KMT2D, LOC102724560, LOX, MAT2A, MED12, MYH11, MYLK, NDE1, NOTCH1, PLOD1, PRKG1, PTPN11,
ROBO4, SAMD9, SKI, SLC2A10, SMAD2, SMAD3, SMAD4, TGFB2, TGFB3, TGFBR1, TGFBR2, TGFBR3, THSD4

Gene list: FAMILIAL THORACIC AORTIC ANEURYSM AND AORTIC DISSECTION
